Organism: Drosophila melanogaster
Source: Alliance of Genome Resources disease annotations
Evidence codes: IEA electronic annotation

Associated genes (2):
- eIF3f1 (eukaryotic translation initiation factor 3 subunit f1): implicated via orthology, IEA based on EIF3F (Hsa)
- eIF3f2 (eukaryotic translation initiation factor 3 subunit f2): implicated via orthology, IEA based on EIF3F (Hsa)

Disease: autosomal recessive intellectual developmental disorder 67
An autosomal recessive intellectual developmental disorder that has material basis in homozygous mutation or compound heterozygous mutation in the EIF3F gene on chromosome 11p15.
Identifier: DOID:0081228
Synonyms: EIF3F-RELATED CONDITION; Mental Retardation, Autosomal Recessive 67; MRT67
Parent terms: is a autosomal recessive intellectual developmental disorder
